Gene set: PRKAA1
Organism: Homo sapiens
Source: Harmonizome dataset KEA Substrates of Kinases
Set type: kinase
Association: substrate-kinase associations from low-throughput or high-throughput phosphoproteomics data
Measurement: association by data aggregation
protein kinase, AMP-activated, alpha 1 catalytic subunit. The protein encoded by this gene belongs to the ser/thr protein kinase family. It is the catalytic subunit of the 5'-prime-AMP-activated protein kinase (AMPK). AMPK is a cellular energy sensor conserved in all eukaryotic cells. The kinase activity of AMPK is activated by the stimuli that increase the cellular AMP/ATP ratio. AMPK regulates the activities of a number of key metabolic enzymes through phosphorylation. It protects cells from stresses that cause ATP depletion by switching off ATP-consuming biosynthetic pathways. Alternatively spliced transcript variants encoding distinct isoforms have been observed. [provided by RefSeq, Jul 2008] (NCBI Entrez Gene Database, 5562)
Link: http://www.ncbi.nlm.nih.gov/gene/5562

Genes (49):
RRN3, H2BC15, RB1, MED1, PFKFB2, HDAC5, PFKFB3, EEF2K, PDLIM5, PRKAA2, HNF4A, EP300, ATG9A, PPP1R3C, KLC1, LIPE, CFTR, KCNMA1, TP53, H2BC3, PRKAA1, GBF1, CDKN1B, KLC2, ZNF692,
VASP, RAF1, TP73, PHKA1, MAPT, GRIK2, RPTOR, TNNI3, NOS3, KPNA2, CRY1, MTOR, ULK1, ACACA, PIKFYVE, TBC1D1, SLC12A1, ACACB, CASP6, GFPT1, PPP2R5C, CTBP1, PRKAB1, CSNK1E
